# omegasome

Organism: Mus musculus
Source: Gene Ontology annotations
Aspect: cellular component
Evidence codes: IEA electronic annotation; ISO sequence orthology; ISS sequence or structural similarity

Omega-shaped (as in the Greek capital letter) intracellular membrane-bounded organelle enriched in phosphatidylinositol 3-phosphate and dynamically connected to the endoplasmic reticulum. Omegasomes are the first step of the formation of autophagosomes via the phagophore assembly sites.

Genes annotated directly (1):
- Zfyve1 (zinc finger, FYVE domain containing 1): located in, ISS; IEA; ISO; ISO PMID:24954904

Genes annotated directly: colocalizes with, ISO (5):
- Trim12c (tripartite motif-containing 12C)
- Trim30a (tripartite motif-containing 30A)
- Trim30c (tripartite motif-containing 30C)
- Trim30d (tripartite motif-containing 30D)
- Trim5 (tripartite motif-containing 5)

Further genes annotated to more specific terms (3):
Atg14, Emc6, Ulk1

Identifier: GO:1990462
Parent terms: is a intracellular membrane-bounded organelle; part of endomembrane system
Child terms with annotated genes: omegasome membrane (4)
